oxidoreductase activity, acting on paired donors, with incorporation or reduction of molecular oxygen, reduced iron-sulfur protein as one donor, and incorporation of one atom of oxygen
Arabidopsis thaliana, Gene Ontology annotations

Catalysis of an oxidation-reduction (redox) reaction in which hydrogen or electrons are transferred from reduced iron-sulfur protein and one other donor, and one atom of oxygen is incorporated into one donor.

Identifier: GO:0016713
Synonyms: oxidoreductase activity, acting on paired donors, with incorporation or reduction of molecular oxygen, reduced iron-sulphur protein as one donor, and incorporation of one atom of oxygen
Parent terms: is a monooxygenase activity; is a oxidoreductase activity, acting on paired donors, with incorporation or reduction of molecular oxygen
Child terms with annotated genes: alkane 1-monooxygenase activity (30); choline monooxygenase activity (1); pheophorbide a oxygenase activity (1); zeaxanthin epoxidase activity (1); midchain alkane hydroxylase activity (1); 4-hydroxy-3-all-trans-polyprenylbenzoate oxygenase activity (1); 2-methoxy-6-polyprenolphenol 4-hydroxylase activity (1)
Aspect: molecular function
Evidence codes: IEA electronic annotation

Genes annotated directly: enables, IEA (4):
- CYP704A1 (cytochrome P450, family 704, subfamily A, polypeptide 1)
- CYP704A2 (cytochrome P450, family 704, subfamily A, polypeptide 2)
- CYP704B1 (cytochrome P450, family 704, subfamily B, polypeptide 1)
- CYP96A15 (cytochrome P450, family 96, subfamily A, polypeptide 15)

Further genes annotated to more specific terms (30):
- CYP94D2 (cytochrome P450, family 94, subfamily D, polypeptide 2)
- CYP86A7 (cytochrome P450, family 86, subfamily A, polypeptide 7)
- ABA1 (zeaxanthin epoxidase (ZEP) (ABA1))
- CYP86B1 (cytochrome P450, family 86, subfamily B, polypeptide 1)
- CYP96A13 (cytochrome P450, family 96, subfamily A, polypeptide 13)
- CYP96A3 (cytochrome P450, family 96, subfamily A, polypeptide 3)
- CYP96A12 (cytochrome P450, family 96, subfamily A, polypeptide 12)
- AT5G08250 (Cytochrome P450 superfamily protein)
- CYP86C2 (cytochrome P450, family 86, subfamily C, polypeptide 2)
- AT4G29890 (choline monooxygenase, putative (CMO-like))
- CYP86A4 (cytochrome P450, family 86, subfamily A, polypeptide 4)
- CYP96A10 (cytochrome P450, family 96, subfamily A, polypeptide 10)
- CYP86C4 (cytochrome P450, family 86, subfamily C, polypeptide 4)
- CYP86A1 (cytochrome P450, family 86, subfamily A, polypeptide 1)
- CYP86A8 (cytochrome P450, family 86, subfamily A, polypeptide 8)
- CYP86C1 (cytochrome P450, family 86, subfamily C, polypeptide 1)
- ACD1 (Pheophorbide a oxygenase family protein with Rieske 2Fe-2S domain-containing protein)
- CYP96A5 (cytochrome P450, family 96, subfamily A, polypeptide 5)
- CYP96A2 (cytochrome P450, family 96, subfamily A, polypeptide 2)
- CYP96A11 (cytochrome P450, family 96, subfamily A, polypeptide 11)
- CYP94B3 (cytochrome P450, family 94, subfamily B, polypeptide 3)
- CYP94D1 (cytochrome P450, family 94, subfamily D, polypeptide 1)
- CYP96A8 (cytochrome P450, family 96, subfamily A, polypeptide 8)
- CYP86A2 (cytochrome P450, family 86, subfamily A, polypeptide 2)
- CYP94B2 (cytochrome P450, family 94, subfamily B, polypeptide 2)
- CYP96A1 (cytochrome P450, family 96, subfamily A, polypeptide 1)
- CYP94B1 (cytochrome P450, family 94, subfamily B, polypeptide 1)
- AT3G24200 (FAD/NAD(P)-binding oxidoreductase family protein)
- CYP96A4 (cytochrome P450, family 96, subfamily A, polypeptide 4)
- CYP94C1 (cytochrome P450, family 94, subfamily C, polypeptide 1)
